Organism: Arabidopsis thaliana
Source: Gene Ontology annotations
Aspect: cellular component
Evidence codes: IBA biological aspect of ancestor; IDA direct assay; IEA electronic annotation; ISS sequence or structural similarity

Genes annotated directly (5):
- AT2G18740 (Small nuclear ribonucleoprotein family protein): part of, IBA; IEA
- AT4G03120 (C2H2 and C2HC zinc fingers superfamily protein): part of, IEA; IBA
- AT5G19350 (RNA-binding (RRM/RBD/RNP motifs) family protein): part of, IDA PMID:34791475
- AT5G51410 (LUC7 N terminus domain-containing protein): part of, IEA; IBA
- U1A (spliceosomal protein U1A): part of, IDA PMID:15987817; IBA; ISS PMID:7556097

Genes annotated directly: part of, IBA (19):
AT1G20580, AT2G47640, AT3G07590, AT3G10845, AT3G11500, AT3G48835, AT3G48840, AT3G62840, AT4G02840, AT5G44500, PRP39, PRP39-2, PRP40A, PRP40B, RUXF, smB, SmD3, SNRNP-G, U1-70K

Genes annotated directly: part of, IEA (4):
- UNE6 (LUC7 related protein)
- AT4G30330 (Small nuclear ribonucleoprotein family protein)
- AT4G07135 (ncRNA)
- AT5G17440 (LUC7 related protein)

GO term: U1 snRNP
A ribonucleoprotein complex that contains small nuclear RNA U1, a heptameric ring of Sm proteins, as well as several proteins that are unique to the U1 snRNP, most of which remain associated with the U1 snRNA both while the U1 snRNP is free or assembled into a series of spliceosomal complexes.
Identifier: GO:0005685
Synonyms: snRNP U1
Parent terms: is a spliceosomal snRNP complex
